Gene set: TG(22:6(4Z,7Z,10Z,13Z,16Z,19Z)/22:5(4Z,7Z,10Z,13Z,16Z)/22:6(4Z,7Z,10Z,13Z,16Z,19Z))
Species: Homo sapiens
Database: Harmonizome dataset HMDB Metabolites of Enzymes
Link: http://www.hmdb.ca/metabolites/HMDB55937
Set type: metabolite
Association: protein-metabolite associations by manual literature curation
Measurement: association by literature curation

Genes (34):
APOA1, APOA4, APOA5, APOB, APOC3, APOE, CD36, CEL, CES1, CETP, CPT1A, CPT1B, CPT2, DGAT1, DGAT2, LIPA, LIPC, LIPE, LIPF, LIPG, LPL, MGLL, MOGAT1, MOGAT2, MOGAT3,
MTTP, P4HB, PLB1, PNLIP, PNLIPRP1, PNLIPRP2, PNPLA3, PNPLA4, SLC27A1
